Disease: dihydropyrimidine dehydrogenase deficiency
Species: Rattus norvegicus
Database: Alliance of Genome Resources disease annotations
Description: A purine-pyrimidine metabolic disorder that is an autosomal recessive metabolic disorder in which there is absent or significantly decreased activity of dihydropyrimidine dehydrogenase, an enzyme involved in the metabolism of uracil and thymine.
Identifier: DOID:14218
Synonyms: dihydropyrimidine dehydrogenase deficiencies; dihydropyrimidinuria; Dihydropyrimidinurias; dihydrouracil dehydrogenase deficiency; DPD Deficiencies; DPD Deficiency
Parent terms: is a purine-pyrimidine metabolic disorder
Evidence codes: IEA electronic annotation

Associated genes (2):
- Dpyd (dihydropyrimidine dehydrogenase): implicated via orthology, IEA based on DPYD (Hsa)
- Xrcc1 (X-ray repair cross complementing 1): implicated via orthology, IEA based on XRCC1 (Hsa)
